Organism: Homo sapiens
Source: Comparative Toxicogenomics Database

Marker or mechanism genes (82):
- ADM (adrenomedullin): PMID 17043245
- AGER (advanced glycosylation end-product specific receptor): PMID 25014009
- AGT (angiotensinogen): PMID 9613798
- AIF1 (allograft inflammatory factor 1): PMID 27093858
- ALOX12 (arachidonate 12-lipoxygenase, 12S type): PMID 12582831
- ALOX5 (arachidonate 5-lipoxygenase): PMID 12582831
- AVP (arginine vasopressin): PMID 9613798
- BDKRB1 (bradykinin receptor B1): PMID 17989505, 19300402, 19815945
- BDKRB2 (bradykinin receptor B2): PMID 17989505, 19300402, 19815945
- CACNA1H (calcium voltage-gated channel subunit alpha1 H): PMID 19577366, 30552955, 34286406
- CACNA2D1 (calcium voltage-gated channel auxiliary subunit alpha2delta 1): PMID 11245671, 17881535, 24133248
- CALCA (calcitonin related polypeptide alpha): PMID 12787826, 12855330, 15265675, 27093858
- CAMK2A (calcium/calmodulin dependent protein kinase II alpha): PMID 20053885
- CCKBR (cholecystokinin B receptor): PMID 11880531
- CCL2 (C-C motif chemokine ligand 2): PMID 17881535
- CNR2 (cannabinoid receptor 2): PMID 17572696, 18664590
- COMT (catechol-O-methyltransferase): PMID 28195063
- CRHR1 (corticotropin releasing hormone receptor 1): PMID 28434951
- CSK (C-terminal Src kinase): PMID 16769263
- CXCL8 (C-X-C motif chemokine ligand 8): PMID 10401557, 7881729
- DRD3 (dopamine receptor D3): PMID 20433900
- EDN1 (endothelin 1): PMID 19429182
- FOS (Fos proto-oncogene, AP-1 transcription factor subunit): PMID 27093858
- GAL (galanin and GMAP prepropeptide): PMID 12787826
- GDNF (glial cell derived neurotrophic factor): PMID 20457222
- GFAP (glial fibrillary acidic protein): PMID 27093858
- GJA1 (gap junction protein alpha 1): PMID 34286406
- GRIN1 (glutamate ionotropic receptor NMDA type subunit 1): PMID 27093858
- GRIN2B (glutamate ionotropic receptor NMDA type subunit 2B): PMID 20042082
- HMGB1 (high mobility group box 1): PMID 27474498
- HOXD1 (homeobox D1): PMID 21151121
- HTR2A (5-hydroxytryptamine receptor 2A): PMID 17888573, 18930597
- IL10 (interleukin 10): PMID 17174526, 7582491
- IL1A (interleukin 1 alpha): PMID 12727271
- IL1B (interleukin 1 beta): PMID 10401557, 12727271, 17320857, 20937348, 27093858
- IL1RN (interleukin 1 receptor antagonist): PMID 15317861, 17174526, 20937348, 8864563
- IL6 (interleukin 6): PMID 10401557, 18652822, 7582491
- INSR (insulin receptor): PMID 18331706
- ITGA2 (integrin subunit alpha 2): PMID 18234883
- KNG1 (kininogen 1): PMID 10401557, 10499367, 10543429, 15626726, 16259764
- LEPR (leptin receptor): PMID 29143802, 30689163
- MAPK1 (mitogen-activated protein kinase 1): PMID 12941468, 27093858
- MAPK3 (mitogen-activated protein kinase 3): PMID 12941468, 27093858
- MAPK7 (mitogen-activated protein kinase 7): PMID 17237256
- MAPK8 (mitogen-activated protein kinase 8): PMID 27093858
- MAPK9 (mitogen-activated protein kinase 9): PMID 27093858
- MC1R (melanocortin 1 receptor): PMID 19996949
- MECP2 (methyl-CpG binding protein 2): PMID 33010341
- MFN2 (mitofusin 2): PMID 28587902
- MMP3 (matrix metallopeptidase 3): PMID 18754875
- MPZ (myelin protein zero): PMID 16676325
- NGF (nerve growth factor): PMID 20457222
- NOS1 (nitric oxide synthase 1): PMID 19300402
- NOS2 (nitric oxide synthase 2): PMID 17989504, 19300402
- OPRM1 (opioid receptor mu 1): PMID 17996026
- P2RX2 (purinergic receptor P2X 2): PMID 19383439
- P2RX3 (purinergic receptor P2X 3): PMID 19383439
- PDYN (prodynorphin): PMID 17670969
- PNOC (prepronociceptin): PMID 12665541, 19231294
- PRKCE (protein kinase C epsilon): PMID 11738263, 12582831, 20457222
- PRKCG (protein kinase C gamma): PMID 19955894, 27093858
- PRKCZ (protein kinase C zeta): PMID 27899695
- PROK2 (prokineticin 2): PMID 16793879
- PROKR1 (prokineticin receptor 1): PMID 16793879
- PTGER1 (prostaglandin E receptor 1): PMID 11375261
- PTGS1 (prostaglandin-endoperoxide synthase 1): PMID 17989504
- PTGS2 (prostaglandin-endoperoxide synthase 2): PMID 17112505, 17989504
- PTHLH (parathyroid hormone like hormone): PMID 16769263
- RAF1 (Raf-1 proto-oncogene, serine/threonine kinase): PMID 18976650
- SCN10A (sodium voltage-gated channel alpha subunit 10): PMID 16545521
- SCN11A (sodium voltage-gated channel alpha subunit 11): PMID 23264124
- SLC12A5 (solute carrier family 12 member 5): PMID 20086212
- SPARC (secreted protein acidic and cysteine rich): PMID 20714283
- SYN2 (synapsin II): PMID 18701217
- TAC1 (tachykinin precursor 1): PMID 10499367, 12351280, 12787826, 15626726, 16259764
- TACR1 (tachykinin receptor 1): PMID 15964684, 17123731
- TCF7L2 (transcription factor 7 like 2): PMID 33607128
- TNF (tumor necrosis factor): PMID 10401557, 12727271, 16472913, 17320857, 18463260
- TRPA1 (transient receptor potential cation channel subfamily A member 1): PMID 18234885, 21481532, 23523557
- TRPV1 (transient receptor potential cation channel subfamily V member 1): PMID 12151517, 18234885, 18774343, 23006841
- TRPV4 (transient receptor potential cation channel subfamily V member 4): PMID 18234883
- VIP (vasoactive intestinal peptide): PMID 12787826

Therapeutic target genes (12):
- IL1RN (interleukin 1 receptor antagonist): PMID 15317861, 17174526, 20937348, 8864563
- IL33R (interleukin 33 receptor): PMID 40097042
- CALCA (calcitonin related polypeptide alpha): PMID 12787826, 12855330, 15265675, 27093858
- CNR2 (cannabinoid receptor 2): PMID 17572696, 18664590
- IGF1 (insulin like growth factor 1): PMID 9452187
- THBD (thrombomodulin): PMID 27474498
- GPER1 (G protein-coupled estrogen receptor 1): PMID 25280432
- NTF3 (neurotrophin 3): PMID 15659614
- CARTPT (CART prepropeptide): PMID 21167239
- IL10 (interleukin 10): PMID 17174526, 7582491
- TNFRSF11B (TNF receptor superfamily member 11b): PMID 16769263
- CNR1 (cannabinoid receptor 1): PMID 17572696

Disease: Hyperalgesia
Identifier: MESH:D006930
